# carcinoma cell

Organism: Homo sapiens
Source: Harmonizome dataset TISSUES Curated Tissue Protein Expression Evidence Scores
Set type: tissue
Association: protein-tissue associations by integrating evidence from manual literature curation
Measurement: association by literature curation

A cell of malignant new growth made up of epithelial cells tending to infiltrate the surrounding tissues and give rise to metastases. (BRENDA Tissue and Enzyme Source Ontology, BTO_0000176)

Genes (915):
AARS1, ABCA10, ABCA5, ABCB5, ABCB6, ABCE1, ABCF1, ABCG2, ABHD2, ABHD6, ABI1, ABLIM3, ACACA, ACBD4, ACIN1, ACSL5, ACSS3, ACT, ACTBL2, ACTN4, ADAM15, ADAM8, ADAM9, ADGRE5, ADHFE1,
ADI1, AHNAK2, ALAS1, ALKBH5, AMDHD1, ANAPC5, ANK3, ANKRD6, ANXA13, ANXA2, ANXA7, AP5M1, APEX1, APOF, ARHGAP35, ARHGAP44, ARHGEF28, ARL5B, ARMC10, ARPIN, ASH1L, ASMTL, ASNSD1, ASPH, ASPM,
ATAD1, ATAD3A, ATF5, ATIC, ATP13A1, ATP6V1F, ATP9A, ATRIP, AVPR2, AXIN1, AZI2, B3GALT1, B3GALT5, B4GALT5, BARD1, BAZ2B, BCAR1, BCR, BFAR, BIRC5, BLID, BLTP2, BOD1L1, BPHL, BRAF,
BRAP, BRD4, BRI3, BTF3, C14orf93, C1orf116, C1orf159, C1orf56, C9orf78, CA12, CA9, CACTIN, CACYBP, CAD, CADPS2, CALCR, CALML5, CAMK2B, CAMK2D, CAMLG, CANT1, CAPZA2, CARMIL1, CARS2, CASC3,
CASP8AP2, CASZ1, CAV2, CBFA2T3, CBLC, CCAR1, CCDC134, CCDC136, CCDC167, CCDC40, CCKBR, CCN4, CCNT1, CCT3, CCT7, CCT8, CD164, CD274, CD44, CD47, CDC20, CDC37L1, CDH17, CDK1, CDK5RAP3,
CEACAM1, CENPE, CENPF, CENPK, CEP162, CEP170B, CEP290, CEP85, CEP85L, CES2, CFAP298, CHAF1A, CHD7, CHD9, CHEK1, CHP2, CHRFAM7A, CHRNA7, CINP, CLDN7, CLIC5, CLTC, CMAS, CNIH1, CNPY2,
COA4, COL28A1, COL4A3, COP1, COPRS, COQ2, CORO7, CPN2, CPSF3, CRELD2, CRISPLD1, CRMP1, CRTC1, CRTC3, CRYAB, CSF1, CSTF3, CTAG2, CTC1, CTNNA1, CTNNAL1, CTNNB1, CTSB, CTSE, CTSO,
CUL1, CWC22, CYFIP1, CYP4Z1, DCAF1, DCAF11, DCAF12, DDOST, DDR1, DDX21, DDX31, DEAF1, DEPDC1, DEPDC1B, DGAT2, DGCR8, DGKD, DHRS2, DHX33, DIAPH1, DIAPH3, DIP2A, DNAJA2, DNAJA3, DNAJC11,
DNM1L, DPP8, DTD1, DTL, DUS2, DUSP23, EBAG9, ECD, ECH1, ECI2, EEF1G, EGLN2, EHD4, EIF2B3, EIF3A, EIF3E, EIF3M, EIF6, ELMOD3, EMC10, EMCN, ENAH, ENGASE, ENTPD4, EPAS1,
EPCAM, EPHB2, ERBB2, ERBB4, EREG, ERH, ERMP1, ESR1, ESRP2, ESYT1, ETNK2, ETV5, EVPL, EXOSC2, FAM120C, FAM174C, FAM76B, FASTKD4, FBLIM1, FBXO11, FBXO45, FBXO9, FERMT1, FGF2, FIBP,
FKBP4, FNBP1L, FNDC3B, FOCAD, FOS, FOXH1, FOXM1, FTH1, G2E3, GABPB1, GABRA5, GABRB2, GAL3ST1, GALNT2, GALNT6, GAPDH, GBA1, GCC1, GCC2, GCKR, GEMIN8, GGT1, GID8, GLP1R, GLS2,
GNAL, GNL2, GOLGA2, GOLGA3, GON4L, GPR35, GPSM1, GREB1, GSTO2, GTF2I, GTF3C3, GUF1, GYG2, GZF1, H1-2, H2BC17, HAUS3, HAUS4, HAVCR2, HAX1, HBP1, HBS1L, HCFC1, HDAC10, HDDC2,
HDGF, HDHD5, HDLBP, HEATR6, HERC6, HIF1A, HIF1AN, HIVEP2, HLA-E, HLF, HMGA2, HMGB1, HMMR, HNRNPC, HNRNPK, HNRNPL, HOXB7, HSD17B13, HSP90AA1, HSPA5, HSPB1, HSPD1, HTR1A, HUNK, ICE2,
IFI27L2, IFT46, IGBP1, IGF2BP2, IGF2BP3, IGHMBP2, IKBKG, IKZF5, IL13RA1, IL13RA2, IMMT, INF2, ING1, ING2, INO80C, INO80D, INSIG1, INTS3, INTS8, IQCB1, ISYNA1, ITPA, JTB, KANSL1, KARS1,
KCNA5, KCNJ6, KDM5B, KIAA0586, KIF14, KIF16B, KIF18A, KLF11, KLHDC2, KLHL12, KLHL21, KMT2A, KPNA1, KPNA2, KPNA7, KPNB1, KRABD4, KRAS, KRIT1, KRT16, KRT7, KRT80, KRT81, KTN1, KYNU,
LARP1, LASP1, LCK, LDHA, LDHB, LGALS1, LGALS3, LGALS4, LGALS9, LGTN, LIMA1, LIMK2, LIMS1, LMAN1, LMBR1, LMF1, LMNA, LMO4, LONRF1, LPCAT2, LRRC47, LRRC59, LSM4, LYSMD3, LYSMD4,
LZTFL1, LZTR1, MAD2L1, MAD2L1P1, MAGEC2, MAGED2, MAML2, MAP1LC3B, MAP3K8, MAP4, MAP7D1, MAPK14, MAPK3, MAPK7, MAPK8IP1, MAPK8IP2, MARS1, MATR3, MAZ, MB21D2, MC1R, MCM10, MDM4, MEAK7, MED15,
MED29, MED6, MESD, MET, METTL17, MFGE8, MFSD2A, MICALL1, MIOS, MKS1, MMP13, MMP17, MPHOSPH10, MRPL22, MRPL49, MRPL50, MRTFA, MSL3, MSLN, MSX1, MTARC2, MTDH, MTHFD1L, MTMR10, MUC1,
MUC17, MUC21, MUC4, MUCL1, MVK, MYH4, MYL12B, MYO10, MYO5C, NAA15, NCF2, NCLN, NCOA1, NCOA4, NCOR2, NDUFA13, NDUFAF7, NDUFB9, NDUFV3, NEDD9, NEK1, NELFA, NENF, NIBAN1, NICN1,
NIN, NIP7, NOB1, NOC3L, NOL9, NONO, NOS2, NOTCH2, NOTUM, NOXA1, NPAS1, NPIPB3, NR1I2, NR4A1, NR5A2, NRF1, NRG1, NRP1, NSUN5, NTRK1, NUB1, NUBPL, NUDT6, NUGGC, NUP107,
NUPR1, NUTM1, OAS3, ODAM, ODR4, OGDH, OGT, OSER1, OSGEP, OTUD4, OXA1L, OXSM, P3H4, PA2G4, PACSIN3, PARD3, PARP16, PARS2, PAX4, PCGF5, PCIF1, PCSK2, PCSK6, PCYOX1, PDCD11,
PDIA3, PEDS1, PEDS1-UBE2V1, PEPD, PEX1, PEX19, PFKFB3, PGAM1, PGAM2, PGK1, PGR, PHF11, PHF19, PHF20, PI15, PIAS3, PIGT, PIH1D1, PKP4, PLAAT2, PLAAT3, PLAAT4, PLK4, PLS3, PLXNB1,
PMCH, PMPCA, POMGNT1, PON3, POTEF, POU5F1B, PPA2, PPAT, PPHLN1, PPIP5K1, PPP1R18, PPP1R8, PPP2CB, PPP2R3C, PPP2R5A, PPP2R5C, PPP4C, PPY, PQBP1, PRLR, PRMT5, PRPS2, PRPSAP1, PRRC2B, PRSS1,
PRSS50, PSD3, PSMA6, PSMB5, PSMC1, PSMC4, PSMC5, PSMD3, PSMD5, PSMD6, PTBP1, PTK6, PTOV1, PTP4A1, PTP4A2, PTPMT1, PTPN13, PTPN14, PTPRN, PXYLP1, PYGB, PYROXD1, QARS, RAB13, RAB6A,
RABEP1, RABEP2, RAE1, RAMAC, RAN, RAP1B, RARB, RARRES2, RB1, RBBP6, RBCK1, RBM15, RBM25, RBM48, RBM5, RBPJ, RC3H2, RER1, RETSAT, REV1, RFC1, RGS12, RHBDL2, RHEB, RHNO1,
RHOA, RIC3, RIMBP2, RIOK2, RIPK2, RLIM, RMND1, RNF125, RNF128, RNF19A, RNF31, RNF43, RNF8, RNGTT, ROCK1, RPAP1, RPGRIP1L, RPL13, RPL17, RPL28, RPL29, RPL3, RPL7, RPL9, RPLP2,
RPP30, RPS12, RPS15A, RPS16, RPS19, RPS20, RPS27, RPS27A, RPS29, RPS3, RPS6, RPS6KA2, RPS8, RRM1, RRM2, RRP7A, RTCB, RUVBL1, RXFP4, RXRB, RYR3, S100A11, SAFB, SARNP, SART3,
SCAF11, SCAP, SCARB2, SCYL2, SEC11A, SEL1L2, SEMA6B, SERPINB3, SESN2, SF3A3, SFXN4, SH2B1, SH3YL1, SIGMAR1, SIKE1, SINHCAF, SIRT5, SLA2, SLBP, SLC11A2, SLC12A8, SLC22A9, SLC23A2, SLC25A29, SLC25A3,
SLC25A38, SLC2A5, SLC38A2, SLC38A4, SLC38A5, SLC3A2, SLC46A3, SLC48A1, SLC66A1, SLC9A4, SLC9A6, SMAD1, SMAD2, SMARCC1, SMIM7, SMOX, SNCG, SNRPD2, SNX14, SOD2, SORBS2, SP100, SPECC1L, SPEF2, SPHK2,
SPINT2, SPNS1, SRP14, SRPRB, SRSF1, SRSF11, SRXN1, ST13, STARD3, STC2, STEAP3, STIP1, STK11, STK11IP, STK26, STK3, STK4, STX4, SUCLA2, SUGT1, SULT1A1, SUMO1, SUPT16H, SYBU, SYCP1,
SYNCRIP, SYNE4, TACC1, TAOK2, TARS1, TASP1, TBC1D8B, TBX3, TCF7L2, TERF2, TESC, TESK1, TEX10, TFAM, TFAP2B, TFAP2C, TFDP3, TFF1, TFR2, TGFB1, TGM2, THEMIS2, TIMP3, TMCO1, TMEM135,
TMEM139, TMEM161A, TMEM176A, TMEM184A, TMEM259, TMEM63B, TMPRSS4, TMTC4, TNFRSF14, TNKS2, TNRC18, TP53, TP53BP2, TP53I3, TP73, TPD52, TPD52L1, TPH1, TPI1, TPM1, TPM2, TPM3, TPP2, TPR, TPT1,
TPTE, TPX2, TRAF3IP3, TRAF4, TRIM24, TRIM45, TRIP10, TRMT10C, TRPC4AP, TSHR, TSR1, TUBB, TUBG1, TUFT1, TXN, TXNRD1, TYMS, UAP1, UBA3, UBA52, UBB, UBC, UBE2E3, UBE2K, UBE2R2,
UBE2S, UBE2T, UBE3A, UBE3B, UBR4, UHRF1, UMPS, URGCP, URI1, USH1C, USP15, USP47, USP48, USP7, UTP25, UTP6, VARS1, VCPIP1, VHL, VIM, VIP, VMA12, VPS13C, VPS54, VWF,
WBP1L, WDR5, WDR77, WDR82, WNK1, WRAP73, WWOX, WWP1, XPA, YIPF2, YKT6, YPEL3, YTHDF2, YWHAG, YWHAQ, ZBED8L, ZBTB14, ZBTB17, ZBTB35, ZBTB7A, ZC3H14, ZC4H2, ZCCHC3, ZDHHC7, ZFHX3,
ZFR, ZFYVE26, ZG16, ZKSCAN1, ZMYND8, ZNF132, ZNF133, ZNF134, ZNF135, ZNF136, ZNF137P, ZNF138, ZNF140, ZNF141, ZNF142, ZNF143, ZNF154, ZNF155, ZNF202, ZNF211, ZNF322, ZNF324B, ZNF345, ZNF396, ZNF397,
ZNF407, ZNF416, ZNF513, ZNF519, ZNF574, ZNF608, ZNF621, ZNF664, ZNF692, ZNF770, ZNG1A, ZNHIT6, ZRSR2, ZSCAN32, ZW10
